microRNA set: collagen-containing extracellular matrix (GO:0062023)
Species: Rattus norvegicus
Database: miEAA, GO Annotations indirect mature

microRNAs (6):
rno-miR-1-3p, rno-miR-124-3p, rno-miR-200a-3p, rno-miR-21-5p, rno-miR-29b-3p, rno-miR-30b-5p
